GO term: glucosidase II complex
Species: Caenorhabditis elegans
Database: Gene Ontology annotations
Description: A heterodimeric complex that catalyzes the trimming of glucose residues from N-linked core glycans on newly synthesized glycoproteins.
Identifier: GO:0017177
Parent terms: is a endoplasmic reticulum protein-containing complex; is a glucosidase complex
Aspect: cellular component
Evidence codes: IBA biological aspect of ancestor

Genes annotated directly (1):
- ZK1307.8 (Glucosidase 2 subunit beta): part of, IBA
